# Abnormality of dental enamel

Organism: Homo sapiens
Source: DisGeNET, all sources
Class: Anatomical Abnormality

Score 0.1 to 0.3 (93):
AKT1, ALDH3A2, APC, ARVCF, ATR, CACNA1C, RUNX2, CENPE, COL7A1, COMT, COX7B, DHCR7, ELN, FGF3, GJA1, GNAS, GP1BB, GTF2I, HCCS, HRAS, KRT5, KRT14, LIFR, LIMK1, LRP4,
MYO7A, OCRL, P4HB, PCNT, PEX1, PEX6, PHEX, PIK3R1, PLEC, PTEN, NECTIN1, RBBP8, RFC2, RREB1, TBX1, TBCE, TCOF1, HIRA, UFD1, USH2A, CLIP2, OFD1, IKBKG, TP63, BAZ1B,
CLDN1, LONP1, POLR1C, GTF2IRD1, SEC24C, PTDSS1, CUL7, SEC24D, MFN2, USH1C, TRAIP, CIB2, PLK4, TRAF3IP2, CEP152, OBSL1, IL17RA, WHRN, TBL2, POLR1D, IFT52, MBTPS2, NDUFB11, SLC29A3, FERMT1,
IFT122, CPAP, WDR35, WDR19, ELMO2, CDH23, CLEC7A, PORCN, PCDH15, PDZD7, CCDC8, ADGRV1, ATRIP, IL17RC, IL17F, IFT43, USH1G, JMJD1C

Score below 0.1, mostly text-mined (3):
- DSP (desmoplakin)
- LAMA3 (laminin subunit alpha 3)
- SLC4A4 (solute carrier family 4 member 4)

UMLS: C4021800
